Parkinson's disease 20
Drosophila melanogaster, Alliance of Genome Resources disease annotations

An early-onset Parkinson disease that has material basis in homozygous mutation in the SYNJ1 gene on chromosome 21q22.

Identifier: DOID:0060898
Synonyms: early-onset Parkinson's disease 20; early-onset Parkinson disease 20; PARK20
Parent terms: is a autosomal recessive disease; is a early-onset Parkinson's disease
Evidence codes: IEA electronic annotation

Associated genes (1):
- Synj (Synaptojanin): implicated via orthology, IEA based on SYNJ1 (Hsa), Synj1 (Mmu)
